Organism: Homo sapiens
Source: ChEA3, Enrichr query co-occurrence library
Content: the 300 genes that most often appear with the factor in gene lists submitted for enrichment analysis

Co-occurring genes (298):
EGR1, NCOA3, ZNF84, ZNF268, ZNF227, ZNF10, PXDN, COLEC11, BHLHE40, FOS, ZNF302, HHAT, ZNF614, POLR1G, HOOK2, EFNA2, ZNF260, FEM1C, ATF3, TIA1, ZNF567, ZNF226, ZNF529, PDPK1, ZNF253,
LRIG1, JUN, SERPINB8, DUSP5, ZNF420, ZNF75A, DDIT3, LCOR, ZNF83, DUSP12, ZNF585B, ZNF606, TXNIP, KRCC1, BIRC3, DDIT4, ZNF432, SMIM29, GNPDA1, IFRD1, KLF6, KLHL24, THBS1, ZNF91, CREBZF,
SIRT1, GDNF, ZNF680, ID3, ZNF184, POLR1B, ZNF14, ZNF320, SLC7A11, HOOK1, ZNF26, ARID5B, AURKB, ZNF615, ZNF605, ZNF217, GDF15, PMAIP1, RGS2, GADD45A, MLF2, PKN1, PGF, NR1D2, RSRP1,
BTG1, NAMPT, SOX4, LRIF1, FANCA, ITM2C, ZNF181, PRNP, CXCL8, ZNF12, ZNF254, ZNF267, SPRY2, KLF10, ZNF468, ZNF136, DNAJB4, ZNF274, ZNF772, GADD45B, MCM2, ID2, ZNF528, ZNF329, MELTF,
NFKBIA, VEGFA, ZNF24, PPP1R15A, HNRNPU, NR4A2, ZNF585A, DDR2, EPRS1, ZNF419, ZNF649, ETNK1, ZNF566, ZNF506, ZNF222, ZNF43, CTDSP2, OSER1, NREP, ZNF92, ZNF493, SLC38A1, SLC38A2, ZNF700, CDKN1A,
ZNF223, BTG2, NFE2L2, ZZZ3, CHEK2, SGK1, HBP1, GATD3, ZNF571, TP53INP1, ZNF195, DUSP10, CXCL10, CADPS2, ZFP30, TNFAIP3, ZFP36L1, SUCO, ZNF441, VIM, TRIB3, VSIG2, TRIB1, CREBRF, TSC22D1,
CELSR1, ZNF180, ZNF426, ZNF461, ZNF134, SESN2, IRS2, IL7R, ZNF248, ZFP36L2, ZNF160, JUNB, PIGU, FOXO1, DUSP6, SRCAP, NRIP1, ZNF189, ZNF350, NEK7, HMGB1, UPP1, BAZ1A, ZNF331, ZNF518A,
ZKSCAN1, BAZ2B, TANK, ADNP, MDM2, CAND1, DNAJB9, IL6ST, BBX, SOS1, IER3, ZNF354A, QKI, ZNF33B, ZNF569, ID1, FNBP1L, SRSF10, CDK6, MTF2, FOSB, NEURL1, IFIT1, ZNF292, AUTS2,
ADM, CITED2, SOCS2, MYC, ZNF678, ZNF266, ZNF559, ZNF28, CD55, CREB1, USP1, DDX17, BCL6, ZNF146, IFI6, PTP4A3, FAM13B, ZNF600, NIBAN1, SKIL, DHRS3, DPYSL2, SSBP2, H2AC6, SACS,
SMAD4, ZNF480, ZNF107, ZBED5, ZNF544, CCN2, NETO2, ZNF711, MBNL2, ARID2, RNF138, CEMIP2, ZSCAN16, ZNF577, TRMT13, RORA, CSRP2, TDG, DYRK2, B3GNT2, IRF1, IDI1, MYLIP, CBLB, LMNB1,
ZNF701, NR4A1, PTGS2, HECA, CLIC4, DHX8, PCDHB16, SESN3, BCLAF1, RHOB, TNPO1, JMY, PIK3R1, TCF7L2, MEX3C, ZNF141, ZNF470, PCMTD2, AKT3, PRKCSH, ZBTB10, ASNS, TMEM106B, MTHFD2, ZBTB38,
ZFP62, TOB1, EIF5, ARRDC3, CEBPD, HMGCS1, ZNF627, ZNF681, CD44, ITGA6, KLHL7, RSRC2, CCND2, ZNF235, ATRX, CLK4, ATXN1, ZNF675, ZNF93, ZNF85, CHD6, CYBRD1, CHAC1

Transcription factor: ZNF140 (zinc finger protein 140)
